Organism: Dictyostelium discoideum
Source: Gene Ontology annotations
Aspect: molecular function
Evidence codes: IDA direct assay

Genes annotated directly (2):
- pho2A: enables, IDA PMID:10491107
- pppA: enables, IDA PMID:10491107

GO term: myosin phosphatase activity
Catalysis of the reaction: phosphomyosin + H2O = myosin + phosphate.
Identifier: GO:0017018
Synonyms: myosin phosphatase, intrinsic catalyst activity
Parent terms: is a protein serine/threonine phosphatase activity
